Organism: Homo sapiens
Source: Enrichr library DGIdb Drug Targets 2024
Set type: protein targets of a drug or compound
Resource: https://dgidb.org/

Genes (10):
- CYP1A2 (cytochrome P450 family 1 subfamily A member 2)
- CYP2D6 (cytochrome P450 family 2 subfamily D member 6 (gene/pseudogene))
- CYP3A4 (cytochrome P450 family 3 subfamily A member 4)
- LINC00473 (long independently transcribed non-coding RNA 473)
- PDE3A (phosphodiesterase 3A)
- PDE4A (phosphodiesterase 4A)
- PDE4B (phosphodiesterase 4B)
- PDE4C (phosphodiesterase 4C)
- PDE4D (phosphodiesterase 4D)
- PDE5A (phosphodiesterase 5A)

Gene list: IBUDILAST
